Organism: Homo sapiens
Source: DSigDB
Evidence: PubChem bioassay activity

Targets (16):
- AR (androgen receptor): Potency 21.3138 uM; Ratio Potency (uM) 22.1476 uM; AR Potency (uM) 25.1151 uM; Potency 26.6032 uM
- DRD1 (dopamine receptor D1): Potency 3.2643 uM
- DRD3 (dopamine receptor D3)
- EHMT2 (euchromatic histone lysine methyltransferase 2): Potency 23.7781 uM
- ESR1 (estrogen receptor 1): Potency 9.5205 uM; Ratio Potency (uM) 17.5925 uM
- HTR1A (5-hydroxytryptamine receptor 1A)
- HTR1B (5-hydroxytryptamine receptor 1B)
- HTR1D (5-hydroxytryptamine receptor 1D)
- HTR2A (5-hydroxytryptamine receptor 2A)
- HTR2B (5-hydroxytryptamine receptor 2B)
- HTR2C (5-hydroxytryptamine receptor 2C)
- HTR6 (5-hydroxytryptamine receptor 6)
- NR3C1 (nuclear receptor subfamily 3 group C member 1)
- STK33 (serine/threonine kinase 33)
- TDP1 (tyrosyl-DNA phosphodiesterase 1): Potency 9.4411 uM; Potency 21.136 uM
- VDR (vitamin D receptor): Potency 28.1838 uM

Compound: bromocriptine
